Organism: Homo sapiens
Source: Enrichr library GO Biological Process 2026
Set type: genes annotated to a Gene Ontology biological process
Resource: http://www.geneontology.org/

Genes (41):
- SLC7A8 (solute carrier family 7 member 8)
- SLC36A1 (solute carrier family 36 member 1)
- SLC7A2 (solute carrier family 7 member 2)
- SLC6A11 (solute carrier family 6 member 11)
- SLC38A3 (solute carrier family 38 member 3)
- SLC1A4 (solute carrier family 1 member 4)
- SLC16A4 (solute carrier family 16 member 4)
- SLC6A13 (solute carrier family 6 member 13)
- SLC36A3 (solute carrier family 36 member 3)
- SLC25A29 (solute carrier family 25 member 29)
- SLC16A10 (solute carrier family 16 member 10)
- SLC1A7 (solute carrier family 1 member 7)
- SLC38A5 (solute carrier family 38 member 5)
- SLC16A1 (solute carrier family 16 member 1)
- SLC16A5 (solute carrier family 16 member 5)
- SLC38A7 (solute carrier family 38 member 7)
- SLC6A20 (solute carrier family 6 member 20)
- SLC25A44 (solute carrier family 25 member 44)
- SLC25A10 (solute carrier family 25 member 10)
- SLC17A5 (solute carrier family 17 member 5)
- SLC6A9 (solute carrier family 6 member 9)
- SLC16A3 (solute carrier family 16 member 3)
- SLC38A9 (solute carrier family 38 member 9)
- SLC16A6 (solute carrier family 16 member 6)
- SLC6A6 (solute carrier family 6 member 6)
- SLC6A14 (solute carrier family 6 member 14)
- SLC7A5 (solute carrier family 7 member 5)
- SLC7A6 (solute carrier family 7 member 6)
- SLC32A1 (solute carrier family 32 member 1)
- SLC3A2 (solute carrier family 3 member 2)
- SLC6A17 (solute carrier family 6 member 17)
- SLC38A2 (solute carrier family 38 member 2)
- PSAP (prosaposin)
- SLC7A1 (solute carrier family 7 member 1)
- SLC13A3 (solute carrier family 13 member 3)
- SLC16A2 (solute carrier family 16 member 2)
- SLCO3A1 (solute carrier organic anion transporter family member 3A1)
- SLC5A12 (solute carrier family 5 member 12)
- SLC43A2 (solute carrier family 43 member 2)
- SLC36A2 (solute carrier family 36 member 2)
- SLC6A12 (solute carrier family 6 member 12)

Gene list: Carboxylic Acid Transport (GO:0046942)
